Transcription factor: GCM2 (GCM transcription factor 2)
Species: Homo sapiens
Database: ChEA3, Enrichr query co-occurrence library
Content: the 300 genes that most often appear with the factor in gene lists submitted for enrichment analysis

Co-occurring genes (293):
TINAGL1, SLC6A2, PLPPR3, RFX4, EGR1, TFAP2A, HAND1, BHLHE40, LGALSL, DLEC1, CXCL10, GBX2, AURKB, MOCOS, CACNA1A, PPARG, NR5A2, GATA3, ZIC4, SIX6, PAX3, NEUROD1, LGALS12, C1QTNF1, POU4F3,
PDHX, ESR1, EGR2, TRPM2, KLF4, GATA4, TFAP2B, MRTFA, TBX15, PTP4A3, ALX4, SOX11, DDR2, WT1, PAX9, GSC, EN1, PAX2, MAFB, EFNA2, TBR1, FOXG1, FGFR1, ESRRG, LOXL2,
FOXD3, FZD9, PRDM1, MELTF, LHFPL3, NR4A2, SOX2, TBX5, RYR2, FOXQ1, FGF14, GSC2, NCOA3, GATA6, MEIS2, OTX2, NR5A1, PRDM16, ZIC1, HOOK1, PHOX2B, NR2E1, GFI1, SATB2, LHX2,
COL9A3, TBX4, TWIST1, TFAP2C, PAX6, JUN, HES2, PTF1A, RUNX2, GATA2, PLAGL1, FLT1, ONECUT1, FOS, IRF4, BTF3P11, SMOC2, NXPH1, SOX14, SP8, NPPC, HOXD10, HOXD9, EHF, FOXC2,
PCDHB16, GCM1, ADGRV1, SERPINB8, PRRX1, TBX20, EOMES, MYB, GFRA1, NPAS2, GLI2, HIC1, EGR3, HOXD12, HECA, PXDN, DMTF1, S100G, HAND2, CD200R1, PITX1, DMRT1, PROX1, HOXD13, HNF4A,
TBX3, ALX1, MLXIPL, ASCL2, GRIK5, SPAG6, TBX1, TLX1, PITX2, PAX5, POU4F2, FOXA2, TAL1, HOOK2, EVX1, ANK1, ACTA1, MMP25, FOXA1, LAMA1, ACOXL, TAC1, FOXB1, FEZF2, CPA4,
EN2, DLGAP2, EBF1, GLI3, HESX1, KRT7, LMX1A, GABRA5, MYOM2, TLX3, GHR, DLX1, BARHL2, PDZRN3, SMAD3, MSX2, CPLX2, CHD6, CPAMD8, IRF8, LTF, MYF6, GLRA1, PCSK1, ISL1,
ADRA1D, GDF15, GAD2, LMX1B, LPAR1, SALL1, LHX1, NTRK2, GHSR, MSC, CCK, SOX9, KHSRP, EBF2, NRXN1, CYP21A2, PAX1, TENM4, FLI1, THRB, POU4F1, LHX5, ATF3, PAX8, LHX8,
COL4A1, NTN1, RBFOX1, IL12RB2, GATA1, EYA4, CYP1B1, DCC, PRDM14, POU2F3, MEIS1, ESRRB, OSR2, RUNX1, TBXT, GALR1, VAX1, HES5, CRMP1, GRID2, GNAO1, NFIX, OLIG3, ASCL1, GLI1,
STC2, HOXB13, MEOX2, ESR2, HOXC13, PKHD1, MAP4K5, FGF3, NR2F1, FRZB, ADH7, NFIA, CSMD1, DPYSL2, BARX1, VDR, SOAT2, ERG, PAEP, EMX2, ALDH1A3, STAT4, NEUROG2, COMP, GFPT2,
SALL3, SHOX2, PAX7, ANKS1B, HOXC4, PRKCSH, MSX1, DLX5, ASIC2, NR2E3, SIM1, NPY, POU6F2, NMNAT2, GAD1, INSM1, GATA5, LIN28A, RELN, FOSL2, SOX1, PGR, GJA1, PDLIM4, RORA,
POU1F1, LRIG1, PDPK1, CDH19, RGS18, PCSK2, MYOD1, E2F8, ZFHX3, ZIC3, IGFBP3, DPF3, CELF4, SYT14, LRP1B, PTGIS, RUNX3, MYF5
